phosphatase binding
Homo sapiens, Harmonizome dataset GO Molecular Function Annotations 2025

Interacting selectively and non-covalently with any phosphatase. (Gene Ontology, GO_0019902)

Link: http://amigo.geneontology.org/amigo/term/GO:0019902
Set type: molecular function
Association: gene-molecular function associations from curated gene annotations
Measurement: association by literature curation

Genes (117):
RACK1, SH3YL1, FCRL3, SHOC2, CTNNB1, POLR1B, KIF3A, MTMR3, PTPRA, SIRPA, ANAPC5, MAPK8, PIK3R1, CD22, AMBRA1, CDKN1B, MAGI2, LCK, PPP1R3C, TBK1, CHCHD3, PPP3R2, SLTM, CDC27, SKAP1,
STX17, AP3B1, MAPK3, NFATC2, FLT4, PDLIM4, SIGLEC10, TERF2IP, PPP3R1, HSP90B1, PPME1, IQGAP1, SPTBN4, PPP1R11, IKBKE, CNST, PPP1R27, PXDN, CEACAM1, CEP192, GTF2F1, NHERF2, TSC2, CTSC, STAT3,
ANK1, STAT6, SIGLEC11, LGALS3, VRK3, SNX3, CTNND1, NEK2, BAD, MAP2K7, SFI1, CRY2, FBXL2, WNK1, EIF2AK3, CLEC12B, SMAD2, SMAD3, TRPC4AP, VCP, KCNN4, LLGL1, CRY1, JAK1, CARHSP1,
CDH5, SAXO4, FCRL6, SH2D4A, STYXL1, MTMR4, RCAN3, EGFR, PPP1R3F, SH3RF2, JUP, ANAPC7, ELL, HSF4, MVP, SYTL2, PTK2, ITGA1, MTMR9, PIK3R2, MAPK1, PTPRT, CD33, ROS1, KIFAP3,
MAST2, MAP3K5, SPRED1, TRAF3, NHERF1, JAK3, FCRLB, MYO16, PVRIG, MPP3, DZIP3, CSRNP2, MAPK14, LILRB4, TANK, ANAPC4, DLG1
